microRNA: gga-miR-1306-3p
Species: Gallus gallus
Database: miRDB v6.0
Method: targets predicted by MirTarget, scored from 50 to 100; a score above 80 is most likely real

Predicted targets, score 80 to 90 (7):
CTHRC1, MIER3, MURC, VCF1, RILPL1, STOML3, SLC41A3

Predicted targets, score 90 to 100 (2):
AKNA, CEP112

Transcript models since retired from RefSeq, score 80 or more (4):
XM_015293910, XM_015293362, XM_015277581, XM_015302212
